Organism: Homo sapiens
Source: HGNC gene groups

Members (15):
BET1 BET1L BNIP1 GOSR1 GOSR2 SEC22A SEC22B SEC22C SNAP23 SNAP25 SNAP29 USE1 VTI1A VTI1B YKT6

Further genes annotated to more specific terms (24):
STX10, STX11, STX12, STX16, STX17, STX18, STX19, STX1A, STX1B, STX2, STX3, STX4, STX5, STX6, STX7, STX8, VAMP1, VAMP2, VAMP3, VAMP4, VAMP5, VAMP7, VAMP8, VAMP9P

Gene group: SNAREs
SNARE proteins (an acronym derived from ' SNAP (Soluble NSF Attachment Protein) REceptor') are a large protein superfamily. The primary role of SNARE proteins is to mediate vesicle fusion, that is, the fusion of vesicles with their target membrane bound compartments (such as a lysosome). The best studied SNAREs are those that mediate docking of synaptic vesicles with the presynaptic membrane in neurons. References: PMID:16038056.
Identifier: HGNC group 1124
Child terms with annotated genes: Vesicle associated membrane proteins (VAMP) (8); Syntaxins (STX) (16)
